Gene set: DUSP10
Species: Homo sapiens
Database: Harmonizome dataset Pathway Commons Protein-Protein Interactions
Description: dual specificity phosphatase 10. Dual specificity protein phosphatases inactivate their target kinases by dephosphorylating both the phosphoserine/threonine and phosphotyrosine residues. They negatively regulate members of the MAP kinase superfamily, which is associated with cellular proliferation and differentiation. Different members of this family of dual specificity phosphatases show distinct substrate specificities for MAP kinases, different tissue distribution and subcellular localization, and different modes of expression induction by extracellular stimuli. This gene product binds to and inactivates p38 and SAPK/JNK. Alternative splicing results in multiple transcript variants. [provided by RefSeq, Apr 2014] (NCBI Entrez Gene Database, 11221)
Link: http://www.ncbi.nlm.nih.gov/gene/11221
Set type: interacting protein
Association: protein-protein associations from low-throughput or high-throughput protein-protein interaction data
Measurement: association by data aggregation

Genes (16):
MAPK9, MAPK12, MAPK11, SLX1B, MAPK3, TGFBR1, HTT, FN1, CMTM6, RPS11, MAPK10, MAPK14, MAPK13, SNX2, FHL2, MAPK8
